spinal cord dorsal/ventral patterning
Canis lupus familiaris, Gene Ontology annotations

The process that regulates the coordinated growth and differentiation that establishes the non-random dorsal-ventral spatial arrangement of the spinal cord.

Identifier: GO:0021513
Synonyms: spinal cord dorsal-ventral patterning; spinal cord dorsoventral patterning
Parent terms: is a dorsal/ventral pattern formation; part of spinal cord patterning
Child terms with annotated genes: ventral spinal cord interneuron fate commitment (2)
Aspect: biological process
Evidence codes: IEA electronic annotation

Genes annotated directly (2):
- CHRD (chordin): involved in, IEA
- SMO (smoothened, frizzled class receptor): involved in, IEA

Further genes annotated to more specific terms (2):
ASCL1 DLL4
